# abnormal susceptibility to infection

Organism: Mus musculus
Source: Mouse Genome Informatics, Mammalian Phenotype annotations of single-gene genotypes
Further genes annotated only to more specific terms: 639

a change in the likelihood that an organism will develop ill effects from a pathogenic invasion or from components of or toxins produced by pathogens

Genes whose perturbation gives this phenotype (20):
- Itgad (integrin, alpha D): Itgad<tm1.1Zimm>/Itgad<tm1.1Zimm> PMID:18097061
- Il5 (interleukin 5): Il5<tm1Anjm>/Il5<tm1Anjm> PMID:12150887
- Tnf (tumor necrosis factor): Tnf<tm1Ljo>/Tnf<tm1Ljo> PMID:9223320
- Il4 (interleukin 4): Il4/Il13<tm3Anjm>/Il4/Il13<tm3Anjm> PMID:12150887; Il4/Il13<tm3Anjm>/Il4/Il13<tm3Anjm> PMID:10679097; Il4<tm2Nnt>/Il4<tm2Nnt> PMID:10679097
- Ifnlr1 (interferon lambda receptor 1): Ifnlr1<tm1Palu>/Ifnlr1<tm1Palu> PMID:18250457
- Il15 (interleukin 15): Il15<tm1Imx>/Il15<tm1Imx> PMID:10704459
- 1700016L21Rik (RIKEN cDNA 1700016L21 gene): 1700016L21Rik<Tg(Itgax-HBEGF/EGFP)57Lan>/0 PMID:22367054
- Ciita (class II transactivator): Ciita<tm1Ccum>/Ciita<tm1Ccum> PMID:9164958
- Tecpr1 (tectonin beta-propeller repeat containing 1): Tecpr1<tm1Chsa>/Tecpr1<tm1Chsa> PMID:21575909
- Ifng (interferon gamma): Ifng<tm1Ts>/Ifng<tm1Ts> PMID:9094668
- Lyst (lysosomal trafficking regulator): Lyst<bg-2J>/Lyst<bg-2J> PMID:3965401
- Il4ra (interleukin 4 receptor, alpha): Il4ra<tm1Sz>/Il4ra<tm1Sz> PMID:18250447; Il4ra<tm1Fbb>/Il4ra<tm1Fbb> PMID:10358179
- Tlr4 (toll-like receptor 4): Tlr4<Lps-d>/Tlr4<Lps-d> PMID:18802464
- Il13 (interleukin 13): Il4/Il13<tm3Anjm>/Il4/Il13<tm3Anjm> PMID:12150887; Il4/Il13<tm3Anjm>/Il4/Il13<tm3Anjm> PMID:10679097; Il13<tm2Anjm>/Il13<tm2Anjm> PMID:18250447
- Spp1 (secreted phosphoprotein 1): Spp1<tm1Blh>/Spp1<tm1Blh> PMID:10417195
- Il21r (interleukin 21 receptor): Il21r<tm1Day>/Il21r<tm1Day> PMID:16778988
- Nod2 (nucleotide-binding oligomerization domain containing 2): Nod2<tm1Flv>/Nod2<tm1Flv> PMID:15692051
- Spon2 (spondin 2, extracellular matrix protein): Spon2<tm1Mjb>/Spon2<tm1Mjb> PMID:14691481
- Ifnar1 (interferon (alpha and beta) receptor 1): Ifnar1<tm1Agt>/Ifnar1<tm1Agt> PMID:17426143
- Zfp683 (zinc finger protein 683): Zfp683<Gt(OST314703)Lex>/Zfp683<Gt(OST314703)Lex> PMID:22885984

Identifier: MP:0001793
Synonyms: altered resistance to infection; altered susceptibility to infection
Parent terms: is a abnormal response to infection
Child terms with annotated genes: increased susceptibility to infection (509); decreased susceptibility to infection (230); abnormal susceptibility to infection induced morbidity/mortality (266); abnormal susceptibility to fungal infection (31); abnormal susceptibility to parasitic infection (133); abnormal susceptibility to viral infection (252); abnormal susceptibility to bacterial infection (359); abnormal susceptibility to prion infection (4)
